Disease: familial adult myoclonic epilepsy 4
Species: Homo sapiens
Database: Rat Genome Database disease ontology annotations
Description: A familial adult myoclonic epilepsy that has material basis in heterozygous mutation in the YEATS2 gene on chromosome 3q27.1.
Identifier: DOID:0111693
Synonyms: FAME4; familial cortical myoclonic tremor and epilepsy 4; familial cortical myoclonic tremor with epilepsy 4; FCMTE4; YEATS2-RELATED CONDITION
Parent terms: is a autosomal dominant disease; is a familial adult myoclonic epilepsy
Evidence codes: IAGP association of genotype and phenotype

Genes annotated directly (1):
- YEATS2 (YEATS domain containing 2): IAGP from ClinVar; IAGP from OMIM; IAGP from ClinVar PMID:25741868
